short-chain fatty acid metabolic process (GO:0046459)
Mus musculus, miEAA, GO Annotations indirect mature

microRNAs (2):
mmu-miR-124-3p, mmu-miR-324-3p
